# Huntington's disease

Organism: Homo sapiens
Source: DISEASES (Jensen lab), knowledge channel; confidence from 1 to 5

A neurodegenerative disease that has material basis in autosomal dominant inheritance and is characterized by unwanted choreatic movements, behavioral and psychiatric disturbances and dementia and has material basis in expansion of CAG triplet repeats (glutamine) resulting in neuron degeneration affecting muscle coordination, cognitive abilities.

Genes annotated directly (1):
- HTT (huntingtin): confidence 4, AmyCo | confidence 5, MedlinePlus

Identifier: DOID:12858
Synonyms: HD; Huntington's chorea; Huntington chorea; Huntington Chronic Progressive Hereditary Chorea; Huntington disease; juvenile Huntington disease
Parent terms: is a choreatic disease; is a dementia; is a cognitive disorder; is a basal ganglia disease; is a Nervous System Heredodegenerative Disorders
